cardiac chamber morphogenesis
Danio rerio, ZFIN single-gene phenotypes, by affected structure or process

The process in which a cardiac chamber is generated and organized. A cardiac chamber is an enclosed cavity within the heart.

Identifier: GO:0003206
Synonyms: heart chamber morphogenesis
Parent terms: is a anatomical structure morphogenesis; part of heart morphogenesis; part of cardiac chamber development
Child terms with annotated genes: cardiac chamber formation (4); cardiac ventricle morphogenesis (5); cardiac atrium morphogenesis (1); bulbus arteriosus morphogenesis (1); heart trabecula formation (6)
Aspect: biological process

Genes whose perturbation gives this phenotype (2):
- gnptab (N-acetylglucosamine-1-phosphate transferase subunits alpha and beta): (decreased process quality) f1Tg/f1Tg + MO1-gnptab ZDB-PUB-201020-13; (decreased process quality) gnptab<ga2/ga2> ZDB-PUB-201020-13; (decreased process quality) f1Tg/f1Tg + MO2-gnptab ZDB-PUB-201020-13
- tbx5a (T-box transcription factor 5a): (decreased process quality) tbx5a<hu6499/hu6499>; hu6531Tg/hu6531Tg; hu6851Tg/hu6851Tg ZDB-PUB-210811-6; (decreased process quality) tbx5a<hu6499/hu6499>; hu10671Tg/hu10671Tg; hu6531Tg/hu6531Tg; nkuasrfp1aTg/nkuasrfp1aTg ZDB-PUB-210811-6

Further genes annotated to more specific terms (15):
- adgrg6 (adhesion G protein-coupled receptor G6)
- cadm4 (cell adhesion molecule 4)
- cemip2 (cell migration inducing hyaluronidase 2)
- ddx39ab (DExD-box helicase 39Ab)
- erbb2 (erb-b2 receptor tyrosine kinase 2)
- fer1l6 (fer-1 like family member 6)
- ltbp3 (latent transforming growth factor beta binding protein 3)
- maml3 (mastermind-like transcriptional coactivator 3)
- meis2b (Meis homeobox 2b)
- npnta (nephronectin a)
- nrg2a (neuregulin 2a)
- rbx1 (ring-box 1, E3 ubiquitin protein ligase)
- snai1b (snail family zinc finger 1b)
- tnni1b (troponin I type 1b (skeletal, slow))
- wwtr1 (WW domain containing transcription regulator 1)
